Organism: Homo sapiens
Source: miEAA, GO Annotations indirect mature

microRNAs (7):
hsa-miR-8064 hsa-miR-670-3p hsa-miR-1228-3p hsa-miR-6072 hsa-miR-7702 hsa-miR-3074-5p hsa-miR-6891-3p

microRNA set: proline import across plasma membrane (GO:1905647)
